# positive regulation of calcium-independent cell-cell adhesion (GO:0051041)

Organism: Homo sapiens
Source: miEAA, GO Annotations indirect mature

microRNAs (10):
hsa-miR-2681-3p hsa-miR-27b-3p hsa-miR-3688-3p hsa-miR-4292 hsa-miR-4308 hsa-miR-490-5p hsa-miR-5093 hsa-miR-605-5p hsa-miR-6791-5p hsa-miR-7152-3p
